glycerol-3-phosphate transmembrane transporter activity
Pseudomonas aeruginosa PAO1, Gene Ontology annotations

Enables the transfer of glycerol-3-phosphate from one side of a membrane to the other. Glycerol-3-phosphate is a phosphoric monoester of glycerol.

Identifier: GO:0015169
Parent terms: is a organophosphate ester transmembrane transporter activity; is a carbohydrate derivative transmembrane transporter activity
Aspect: molecular function
Evidence codes: IEA electronic annotation

Genes annotated directly (1):
- glpT (sn-glycerol-3-phosphate transporter): enables, IEA
